PMC2118536-jexpmed Jem.20062104 5.xls-MC Vs CC Up Symbols txt-Unnamed 1
Homo sapiens, Enrichr library Rummagene signatures

Study: PMC2118536
Set type: gene sets mined from supplementary tables of open-access papers
Resource: https://rummagene.com/

Labelled up (214):
ADA, ADAM12, ADAM8, ADORA2A, AICDA, AP1G1, AP3M2, APBB1IP, ARID3A, ATF3, ATP1A1, AUP1, AVEN, AVL9, BATF, BATF3, BCL2, BCL2L1, BCL2L14, BIRC2, CAB39, CAMK4, CASP8, CCDC50, CCL17,
CCL22, CCM2, CCN2, CCR7, CD200, CD40, CD55, CD59, CD69, CD70, CD80, CD83, CD86, CDK6, CDKN1A, CDKN1B, CENPV, CFLAR, CIITA, CISH, CLIP1, CMPK1, CMTM6, COX15, CSF2,
CTSB, CX3CL1, CXCL10, CYP1A1, CYP1B1, CYTIP, DAD1, DAP, DAPK1, DLC1, DPYSL2, DUSP5, DVL3, ELOC, ENTPD1, EPHB1, ETV6, EVI2A, FAM162A, FCER2, FCGRT, FUS, GATA3, GET4, GLRX,
GLS, GNG11, GNPDA1, GOLGB1, GPSM3, GPX1, GRK5, GSTT1, H1-2, H2BC13, HCST, HDHD3, HLA-DQA1, HLA-DQA2, HOMER2, HSPA1A, IFNAR2, IFNGR2, IL12RB1, IL13RA1, IL17RB, IL2, IL2RB, IL2RG, IL4R,
IRF2, ISG20, ISL1, ITGAL, JCHAIN, JUN, KMT2A, LARP4, LEPROTL1, LGALS1, LGMN, LITAF, LSP1, MAL, MANF, MAP4, MARCKS, MED13, MEF2A, MFHAS1, MGAT1, MGLL, MSC, MTHFD2, MYLIP,
NCF2, NCOR2, NECAP2, NEK3, NFIL3, NFKBID, NGRN, NKIRAS2, NLRC5, NTRK2, PARVG, PIK3R1, PNPLA7, POR, PPP1R2, PPP1R2B, PPP1R2P1, PPP2R2A, PPP3CA, PRNP, PTPN12, QSOX1, RAB31, RALB, RARG,
REEP5, RGS14, RGS9, RHOF, RICTOR, RIPK2, RUNX1, RUNX3, S100A4, SARAF, SCAF4, SEC14L1, SKAP1, SLAMF1, SLAMF7, SLC20A1, SLC7A6OS, SMAD2, SMARCA2, SOX4, SP110, SPPL2B, STAT5A, STIM1, STK38L,
STRN, SUPT6H, SYTL2, TAP2, TAX1BP1, TCF7, TLK1, TNF, TNFAIP3, TNFRSF10A, TNFRSF10B, TNFRSF10C, TNFRSF10D, TNFRSF14, TNFRSF8, TNFSF4, TOM1, TP73, TRAF1, TRAM2, TRIP10, TSC22D1, TXN, TXNIP, UGT2B10,
UGT2B11, UGT2B15, UGT2B17, UGT2B28, UGT2B4, UGT2B7, USP47, VAMP5, VCL, WARS1, WIPF1, WSB2, XBP1, ZDHHC14
